# chemical compound accumulation: increased (glucose)

Organism: Saccharomyces cerevisiae S288C
Source: Saccharomyces Genome Database phenotype annotations

Genes whose perturbation gives this phenotype (2):
- PCK1 (phosphoenolpyruvate carboxykinase PCK1): overexpression, classical genetics PMID:32104690
- ZNF1 (DNA-binding domain containing protein): null, classical genetics, glucose (2%), increased intracellular accumulation of glucose relative to wt PMID:34105981; null, classical genetics, glucose (2%) | ethanol (10%), increased intracellular accumulation of glucose relative to wt in response to treatment with ethanol PMID:34105981

Parent terms: is a chemical compound accumulation: increased
